# phosphatidylinositol-4,5-bisphosphate 4-phosphatase activity (GO:0034597)

Organism: Mus musculus
Source: miEAA, GO Annotations indirect mature

microRNAs (1):
- mmu-miR-340-5p
